Disease: infantile-onset myofibrillar myopathy-2B
Species: Caenorhabditis elegans
Database: Alliance of Genome Resources disease annotations
Description: A myofibrillar myopathy that has material basis in homozygous mutation in the CRYAB gene on chromosome 11q23.
Identifier: DOID:0080309
Synonyms: alpha-b crystalin-related fatal infantile hypertonic myofibrillar myopathy; fatal infantile hypertonic myofibrillar myopathy; MFM2B; MFM, fatal infantile hypertonic, alpha-b crystallin-related
Parent terms: is a autosomal recessive disease; is a myofibrillar myopathy
Evidence codes: IEA electronic annotation

Associated genes (6):
- hsp-12.1 (SHSP domain-containing protein): implicated via orthology, IEA based on CRYAB (Hsa)
- hsp-12.2 (Heat shock protein Hsp-12.2): implicated via orthology, IEA based on CRYAB (Hsa)
- hsp-12.3 (SHSP domain-containing protein): implicated via orthology, IEA based on CRYAB (Hsa)
- hsp-12.6 (SHSP domain-containing protein): implicated via orthology, IEA based on CRYAB (Hsa)
- hsp-17 (SHSP domain-containing protein): implicated via orthology, IEA based on CRYAB (Hsa)
- ZK1128.7 (SHSP domain-containing protein): implicated via orthology, IEA based on CRYAB (Hsa)
